ABalpappaa
Caenorhabditis elegans, Alliance of Genome Resources curated wild-type expression

embryonic cell

Identifier: WBbt:0006051
Parent terms: is a embryonic cell

Genes expressed here (2):
- egl-18 (Putative transcription factor egl-18): (Nematoda Life Stage, in situ reporter) PMID:11532911
- elt-6 (Transcription factor elt-6): (Nematoda Life Stage, in situ reporter) PMID:11532911
